# ZNF649 (zinc finger protein 649)

Organism: Homo sapiens
Source: ChEA3 tissue library, breast
Content: genes co-expressed with the factor in samples of this tissue

Co-expressed genes (300):
RP11-32B5.5, HMBOX1, RP11-550A9.1, RP4-635A23.4, UBE2Q2P16, GJA6P, GRAMD4P5, CST9LP1, AC110299.5, RBM22P13, AHCYP3, RP11-136I14.3, CAV2, RP11-319C21.1, RPL21P116, RP1-153P14.3, RP11-241K18.2, CDY1, RP11-810O3.2, ZNF33CP, SNRPCP1, IGHV1-14, PLEKHM3, UBE2Q2P1, TIPE1,
AC092651.1, RP1-37E16.12, CTD-2017C7.3, RP11-214J9.1, RSU1P2, RP11-346E8.1, TEX11, GDAP1L1, UBQLN4P2, RPL12P34, GNL3, AC013470.6, RP6-43L17.1, GIMD1, EEPD1, PROX2, AL031664.1, GABRB2, RP11-192M23.1, RP11-144G6.13, GAPDHP75, CYP4F25P, AC125232.1, BTN3A1, AC098828.3,
MRPL49P1, KRTAP24-1, RP11-256K7.1, AC007238.1, ZNF540, WASHC2FP, REC8, USP47, CTD-2290C23.1, RP11-713H12.1, SHCBP1L, PDZD9, SLC8B1, HMGB1P20, COX7A2P2, LINC00933, TSACC, TFAMP2, ZNF652P1, RP11-328C8.2, ZKSCAN5, OR4E1, C1orf141, ZNF680P1, IL2RA,
AC004938.5, RPL34P34, CTD-2542C24.2, RP11-144L1.8, SHISAL2B, ZNF273, RPL21P13, NDUFAF1, SERPINE3, MRGPRX1, RP11-771F20.1, RP11-90O23.1, RPL31P28, RPL7AP58, PABPC1P5, RP11-242C24.2, VPS28, RFTN1P1, RPL23AP19, IMPG2, RP11-696L21.2, AC006499.2, RP11-166B14.1, LYN, GAPDHP28,
RPS2P44, CLUHP11, DPRXP1, RPL7AP11, RPL7AP4, FGFR1OP2P1, UCP3, MRPS31P5, ZCCHC2, SEPTIN7P7, RP3-453I5.2, ZNF678, FSCN1P1, RP11-959F10.5, FCRL3, HSP90AA2P, RPL3P10, FAM227A, CTD-3018O17.6, TENT5C, TMPRSS7, ICAM3, TBX6, TLR3, RPL9P3,
POC1B, AC019129.1, PLA2G7, DRC5, DSG4, GRID1, RPL3P13, RP11-428L21.2, TWF2, DNAJB7, RP11-475E11.2, IGLL3P, RP1L1, CSRNP1, RPL7AP30, RPL3P8, ZNF781, EEF1B2P1, NARS1, KRT32, RP11-115L11.1, RP11-346D6.4, SUMO2P20, RPL36AP51, TSSK3,
AMYP1, RPL7AP71, HSPD1P2, NDUFB4P11, TEFM, TFEB, TBCK, AC007679.1, SEPTIN7P6, RP11-77K12.7, RPL3P3, TMEM150B, ZNF717, CTD-2158P22.1, IDSP1, C12orf60, SLFN5, TFCP2, ZNF728, C4orf33, GUSBP5, CPO, ACTR3BP2, GS1-393G12.13, RPL7AP14,
CYP3A43, PABPC1P3, RPL7AP26, CTA-215D11.4, RMND5A, ZNF782, PABPC1P7, SNRNP48, CCDC160, RP11-45H22.1, ODAD4, RP11-392P7.1, RP13-15M17.1, RPL9P18, RPL29P25, DBF4B, GMEB1, SRL, RPL3P12, KIF19, GLYCTK, RPL9P32, AC004129.9, RPL9P30, HSP90AA4P,
GCFC2, OSBPL3, WBP2NL, RPS2P35, RP3-486D24.1, SRSF12, DUTP2, EEF1B2P3, PEBP1P2, MTPAP, TCEANC, BATF, MRLN, AC016734.2, RORA, KB-67B5.12, WNT9B, RPS6P25, ZFAND2B, RP11-229M1.2, PABPC1P4, PNPLA6, RP3-347M6.1, TNIP3, ANAPC1,
EEF1A1P13, NOL12, RPS2P24, CLECL1, BTNL8, PABPC1P2, IL11RA, GAPDHP32, DOCK7, RPL9P28, FBXO40, TRPM1, TMEM220, AP000343.1, CYTH1, SYDE2, TSC22D2, RAET1K, GPR21, RP11-288H12.3, RPL10AP1, RP11-16L9.1, STARD6, SEPTIN7P9, RP3-405J10.2,
KBTBD12, HNRNPH1P1, KRR1, FBXL6, RP11-10F11.2, MPHOSPH10, ZSCAN20, NXNL1, CTD-2213F21.1, CNTNAP5, PABPC3, SMIM35, UNC13C, LRRC49, CDR2, RPL17P33, CORIN, FAM229A, GAPDHP70, PKIG, RP6-22P16.1, LRRC10, FAM153A, TCP11L1, IWS1,
IGHVII-23-1, ZKSCAN7, FDPSP7, NLRC3, RP1-182O16.2, INTS7, RBKS, ARHGEF9, CABP4, AC104306.1, FAM193A, RP11-154P18.2, RSPO1, MED6, SGCA, GPX6, GRM1, RP11-280O24.3, AC073900.4, GIMAP5, CHMP1B2P, AC004158.1, PLD1, SLC2A5, OPRM1
